Vascular Grafting
Homo sapiens, Enrichr library PhenGenI Association 2021

Set type: genes mapped to variants associated with a trait
Resource: https://www.ncbi.nlm.nih.gov/gap/phegeni

Genes (10):
ARID1B, CDC14BL, GDI2P1, LOC100506023, MIR548H2, PALLD, PRM1, PRM2, RMI2, TMEM123
